# GOBP_PHOSPHOLIPID_DEPHOSPHORYLATION

Organism: Mus musculus
Source: MSigDB 2026.2.Mm, GO biological process

phospholipid dephosphorylation

Members (45):
Plppr2, Plppr3, Ephx2, Plpp3, Inpp5f, Inpp5d, Mtm1, Sgpp1, Inpp5a, Inpp5j, Synj1, Mtmr4, Mtmr9, Plppr5, Plpp6, Synj2, Impa1, Inpp4b, Sgpp2, Mtmr1, Inppl1, Plppr1, Sacm1l, Mtmr7, Plppr4,
Inpp5b, Plpp2, Inpp5e, Fig4, Plpp4, Chrm5, Mtmr2, Mtmr6, Pten, Bpnt2, Bpnt1, Mtmr3, Pip4p2, Plpp1, Plpp5, Pip4p1, Inpp1, Inpp5k, Ocrl, Impa2

Exact source: GO:0046839
